regulation of exocytosis
Mus musculus, Gene Ontology annotations

Any process that modulates the frequency, rate or extent of exocytosis.

Identifier: GO:0017157
Parent terms: is a regulation of vesicle-mediated transport; is a regulation of secretion by cell
Regulates: regulates exocytosis
Child terms with annotated genes: negative regulation of exocytosis (40); positive regulation of exocytosis (112); regulation of exocytic insertion of neurotransmitter receptor to postsynaptic membrane (2); regulation of regulated secretory pathway (170); regulation of constitutive secretory pathway (2); regulation of exosomal secretion (17)
Aspect: biological process
Evidence codes: IBA biological aspect of ancestor; IDA direct assay; IEA electronic annotation; IMP mutant phenotype; ISO sequence orthology; ISS sequence or structural similarity

Genes annotated directly (22):
- Cartpt (CART prepropeptide): involved in, ISO; IEA
- Cplane2 (ciliogenesis and planar polarity effector 2): involved in, ISS
- Hap1 (huntingtin-associated protein 1): involved in, IMP PMID:24366265
- Lgi3 (leucine-rich repeat LGI family, member 3): involved in, IDA PMID:18760330; IBA
- Pclo (piccolo (presynaptic cytomatrix protein)): acts upstream of or within, IDA PMID:12401793
- Rab21 (RAB21, member RAS oncogene family): involved in, IEA; ISO
- Rab26 (RAB26, member RAS oncogene family): involved in, ISS; IBA; ISO
- Rab27b (RAB27B, member RAS oncogene family): involved in, ISO; IEA
- Rab3a (RAB3A, member RAS oncogene family): acts upstream of or within, IDA PMID:12167638
- Rab3b (RAB3B, member RAS oncogene family): acts upstream of or within, IDA PMID:12167638
- Rab3c (RAB3C, member RAS oncogene family): acts upstream of or within, IDA PMID:12167638
- Rab3d (RAB3D, member RAS oncogene family): acts upstream of or within, IDA PMID:12167638 | involved in, IEA
- Rala (Ras like proto-oncogene A): involved in, IDA PMID:20005108; IBA; IEA; ISO
- Rapgef4 (Rap guanine nucleotide exchange factor (GEF) 4): acts upstream of or within, IDA PMID:12401793
- Rims2 (regulating synaptic membrane exocytosis 2): acts upstream of or within, IMP PMID:20674857
- Septin5 (septin 5): involved in, ISS; IBA; ISO
- Stx1a (syntaxin 1A (brain)): involved in, ISO; IEA
- Stx4a (syntaxin 4A (placental)): involved in, IEA; ISO
- Stxbp5 (syntaxin binding protein 5 (tomosyn)): acts upstream of or within, IDA PMID:21330375
- Stxbp5l (syntaxin binding protein 5-like): acts upstream of or within, IDA PMID:21330375
- Tpcn2 (two pore segment channel 2): involved in, IMP PMID:32167471
- Vamp2 (vesicle-associated membrane protein 2): acts upstream of or within, IDA PMID:12145198 | involved in, ISO

Genes annotated directly: involved in, ISO (4):
Myo5a, Nsf, Snap23, Stx1b

Genes annotated directly: involved in, IBA (4):
- Septin1 (septin 1)
- Rab33b (RAB33B, member RAS oncogene family)
- Rab37 (RAB37, member RAS oncogene family)
- Septin4 (septin 4)

Further genes annotated to more specific terms (205):
Abr Adora2b Adora3 Adra2a Anxa1 Anxa2 Ap1g1 Arf1 Atp13a2 Atp2a2 Atp9a Baiap3 Bcl2l1 Bcr Braf C9orf72 Cacna1a Cacna1b Cacna1d Cacna1e Cacna1g Cacna1h Cacna1i Cacnb4 Cadps
Cadps2 Calm1 Calm2 Calm3 Cask Cbarp Ccr2 Cd160 Cd177 Cd300a Cd84 Cdk5 Cdk5r2 Ceacam1 Chmp2a Clasp1 Clasp2 Cplx1 Crhr1 Cspg5 Dnm1l Doc2a Doc2b Doc2g Dtnbp1
Dvl1 Epb41l1 Exoc2 Exph5 F2rl1 Fbxl20 Fbxo45 Fcer1a Fcer1g Ferry3 Fes Fga Fgb Fgg Fgr Fmr1 Foxf1 Gab2 Gata1 Gata2 Git1 Git2 Glrx Gnai2 Gpr151
Gpx5 Hgs Hmox1 Htr1b Htr1d Hyal3 Ighe Ighm Il13 Il13ra2 Il1rapl1 Il4 Il4ra Itgam Itgb2 Itgb2l Kcnb1 Kcnh1 Lamp1 Lgals9 Lrrk2 Lyn Lypd10 Lypd11 Mc5r
Mical1 Ms4a2 Myo5b Nckap1l Ncs1 Nlgn1 Notch1 Npy Npy1r P2rx1 P2rx2 P2rx7 P2ry1 P2ry2 P2ry4 Pdcd6ip Pdpk1 Pfn2 Pla2g3 Pla2g6 Pld2 Pou5f1 Ppfia2 Ppp3ca Pram1
Prepl Prkca Prkcb Prkcg Prkn Ptafr Rab11b Rab15 Rab27a Rab2b Rab3gap1 Rab5a Rab7 Rab9 Rabgef1 Rac2 Rap1a Rap1b Rest Rims1 Rims3 Rims4 Rph3a Rph3al Rufy4
S100a10 Scamp5 Sdc1 Sdc4 Sdcbp Slc4a8 Smcr8 Smpd3 Snap29 Snapin Snca Snf8 Snx4 Sphk2 Spi1 Stam Stxbp1 Stxbp2 Stxbp3 Sv2b Sv2c Syk Syn1 Syt1 Syt10
Syt11 Syt12 Syt13 Syt15 Syt17 Syt2 Syt3 Syt4 Syt5 Syt6 Syt7 Syt8 Syt9 Sytl4 Tac1 Tcp11 Tprg1l Trim9 Tsg101 Unc13b Unc13d Vamp7 Vamp8 Vps18 Vps4a
Vps4b Vsnl1 Wdr41 Wnt7a Zp3
